Organism: Saccharomyces cerevisiae S288C
Source: Gene Ontology annotations
Aspect: molecular function
Evidence codes: IBA biological aspect of ancestor; IDA direct assay; IEA electronic annotation; IMP mutant phenotype; ISA sequence alignment; NAS non-traceable author statement

Genes annotated directly (4):
- FBP26 (fructose-2,6-bisphosphatase): enables, IEA; IBA
- PFK26: enables, IDA PMID:1322693; IMP PMID:1657152; IEA; IBA
- PFK27: enables, IEA; IBA; ISA PMID:8861205
- YLR345W: enables, NAS PMID:15494396; IEA; IBA

GO term: 6-phosphofructo-2-kinase activity
Catalysis of the reaction: beta-D-fructose 6-phosphate + ATP = beta-D-fructose 2,6-bisphosphate + ADP + 2 H+.
Identifier: GO:0003873
Parent terms: is a phosphofructokinase activity
